Organism: Rattus norvegicus
Source: Gene Ontology annotations
Aspect: biological process
Evidence codes: ISO sequence orthology; ISS sequence or structural similarity

Genes annotated directly (1):
- Shh (sonic hedgehog signaling molecule): involved in, ISS; ISO

GO term: negative regulation of ureter smooth muscle cell differentiation
Any process that stops, prevents, or reduces the frequency, rate or extent of ureter smooth muscle cell differentiation.
Identifier: GO:2000062
Parent terms: is a negative regulation of smooth muscle cell differentiation; is a negative regulation of multicellular organismal process; is a regulation of ureter smooth muscle cell differentiation
Regulates: negatively regulates ureter smooth muscle cell differentiation
